microRNA set: mir-4680
Organism: Homo sapiens
Source: miEAA, miRBase Family precursor

microRNAs (1):
hsa-mir-4680
